Organism: Mus musculus
Source: Mouse Genome Informatics, Mammalian Phenotype annotations of single-gene genotypes

Genes whose perturbation gives this phenotype (2):
- Pla2g5 (phospholipase A2, group V): Pla2g5<tm1.1Kiku>/Pla2g5<tm1.1Kiku> PMID:21169294
- Pnpla2 (patatin-like phospholipase domain containing 2): Pnpla2<tm1Rze>/Pnpla2<tm1Rze> PMID:16675698

Further genes annotated to more specific terms (52):
- Acp1 (acid phosphatase 1, soluble)
- Actc1 (actin, alpha, cardiac muscle 1)
- Adm (adrenomedullin)
- Aifm1 (apoptosis-inducing factor, mitochondrion-associated 1)
- Atpaf1 (ATP synthase mitochondrial F1 complex assembly factor 1)
- Bach1 (BTB and CNC homology 1, basic leucine zipper transcription factor 1)
- Bag3 (BCL2-associated athanogene 3)
- Bnip3 (BCL2/adenovirus E1B interacting protein 3)
- Calcrl (calcitonin receptor-like)
- Calr (calreticulin)
- Casp3 (caspase 3)
- Casp8 (caspase 8)
- Chd7 (chromodomain helicase DNA binding protein 7)
- Cirbil (cardiac injury related BCLAF1-inhibiting lncRNA)
- Creg1 (cellular repressor of E1A-stimulated genes 1)
- Cxadr (coxsackie virus and adenovirus receptor)
- Dsg2 (desmoglein 2)
- Fgf2 (fibroblast growth factor 2)
- Hdac2 (histone deacetylase 2)
- Hexim1 (hexamethylene bis-acetamide inducible 1)
- Hmox1 (heme oxygenase 1)
- Inpp5f (inositol polyphosphate-5-phosphatase F)
- Ivns1abp (influenza virus NS1A binding protein)
- Map3k1 (mitogen-activated protein kinase kinase kinase 1)
- Mapk1 (mitogen-activated protein kinase 1)
- Mapk8 (mitogen-activated protein kinase 8)
- Mapk9 (mitogen-activated protein kinase 9)
- Mapkapk2 (MAP kinase-activated protein kinase 2)
- Mir214 (microRNA 214)
- Myh10 (myosin, heavy polypeptide 10, non-muscle)
- Myh6 (myosin, heavy polypeptide 6, cardiac muscle, alpha)
- Nol3 (nucleolar protein 3 (apoptosis repressor with CARD domain))
- Nos3 (nitric oxide synthase 3, endothelial cell)
- Ppp2r5c (protein phosphatase 2, regulatory subunit B', gamma)
- Ppp3r1 (protein phosphatase 3, regulatory subunit B, alpha isoform (calcineurin B, type I))
- Ptpn11 (protein tyrosine phosphatase, non-receptor type 11)
- Rap1gds1 (RAP1, GTP-GDP dissociation stimulator 1)
- Rasa1 (RAS p21 protein activator 1)
- Sirt7 (sirtuin 7)
- Slc8a1 (solute carrier family 8 (sodium/calcium exchanger), member 1)
- Sod2 (superoxide dismutase 2, mitochondrial)
- Sos1 (SOS Ras/Rac guanine nucleotide exchange factor 1)
- Sptbn1 (spectrin beta, non-erythrocytic 1)
- Stat1 (signal transducer and activator of transcription 1)
- Tcap (titin-cap)
- Terc (telomerase RNA component)
- Trim29 (tripartite motif-containing 29)
- Trim54 (tripartite motif-containing 54)
- Ube4b (ubiquitination factor E4B)
- Uvrag (UV radiation resistance associated gene)
- Xirp2 (xin actin-binding repeat containing 2)
- Ywhaq (tyrosine 3-monooxygenase/tryptophan 5-monooxygenase activation protein theta)

Phenotype: abnormal cardiomyocyte apoptosis
change in the timing or the number of cardiac muscle cells undergoing programmed cell death
Identifier: MP:0003221
Synonyms: abnormal cardiac muscle cell apoptosis
Parent terms: is a abnormal apoptosis; is a abnormal muscle physiology
Child terms with annotated genes: increased cardiomyocyte apoptosis (45); decreased cardiomyocyte apoptosis (8); abnormal fetal cardiomyocyte apoptosis (5); abnormal myocardial fiber apoptosis (1)
